protein localization to meiotic spindle midzone
Rattus norvegicus, Gene Ontology annotations

A process in which a protein is transported to, or maintained in, a location within a meiotic spindle midzone.

Identifier: GO:1903096
Synonyms: protein localisation in meiotic spindle midzone; protein localisation to meiotic spindle midzone; protein localization in meiotic spindle midzone
Parent terms: is a protein localization to meiotic spindle
Aspect: biological process
Evidence codes: ISO sequence orthology

Genes annotated directly (1):
- Ttk (Ttk protein kinase): acts upstream of or within, ISO
